Disease: Spinocerebellar Ataxias
Species: Homo sapiens
Database: Comparative Toxicogenomics Database
Identifier: MESH:D020754

Marker or mechanism genes (34):
- RBM17 (RNA binding motif protein 17): PMID 18337722
- SPTBN2 (spectrin beta, non-erythrocytic 2): OMIM 600224, 615386
- SNX14 (sorting nexin 14): OMIM 616354
- ATXN2 (ataxin 2): PMID 19224595, 20065139
- PRKCG (protein kinase C gamma): PMID 20398063
- NOP56 (NOP56 ribonucleoprotein): OMIM 614153
- UBA5 (ubiquitin like modifier activating enzyme 5): OMIM 617133
- CACNA1G (calcium voltage-gated channel subunit alpha1 G): OMIM 616795
- VWA3B (von Willebrand factor A domain containing 3B): OMIM 616948
- ZFHX3 (zinc finger homeobox 3): OMIM 600223
- WWOX (WW domain containing oxidoreductase): OMIM 614322
- ANO10 (anoctamin 10): OMIM 613728
- CACNA1A (calcium voltage-gated channel subunit alpha1 A): PMID 11985388, 16899342
- CCDC88C (coiled-coil and HOOK domain protein 88C): OMIM 616053
- GFI1 (growth factor independent 1 transcriptional repressor): PMID 16122429
- TDP2 (tyrosyl-DNA phosphodiesterase 2): OMIM 616949
- TTBK2 (tau tubulin kinase 2): PMID 18037885
- STUB1 (STIP1 homology and U-box containing protein 1): OMIM 615768
- PPP2R2B (protein phosphatase 2 regulatory subunit Bbeta): PMID 18940801
- SCYL1 (SCY1 like pseudokinase 1): OMIM 616719
- ELOVL5 (ELOVL fatty acid elongase 5): OMIM 615957
- RUBCN (rubicon autophagy regulator): OMIM 615705
- CIC (capicua transcriptional repressor): PMID 18337722
- SYT14 (synaptotagmin 14): OMIM 614229
- GRID2 (glutamate ionotropic receptor delta type subunit 2): OMIM 616204
- TGM6 (transglutaminase 6): OMIM 613908
- MME (membrane metalloendopeptidase): OMIM 617018
- CWF19L1 (CWF19 like cell cycle control factor 1): OMIM 616127
- FOXC1 (forkhead box C1): PMID 19668217
- ATXN7 (ataxin 7): PMID 25664129
- GRM1 (glutamate metabotropic receptor 1): OMIM 614831
- TRPC3 (transient receptor potential cation channel subfamily C member 3): OMIM 616410
- AFG3L2 (AFG3 like matrix AAA peptidase subunit 2): PMID 20208537
- ATXN1 (ataxin 1): PMID 11719269, 16122429, 17322884, 18337722

Therapeutic target genes (1):
- ATXN1L (ataxin 1 like): PMID 17322884
